fructosuria pathway
Rattus norvegicus, Rat Genome Database Pathway Ontology annotations

An autosomal recessive condition resulting from alterations in fructose metabolism and associated with defects in the ketohexokinase (KHK) gene.

Identifier: PW:0002388
Synonyms: fructosuria disease pathway
Parent terms: is a inborn error of fructose metabolism pathway
Evidence codes: ISO sequence orthology

Genes annotated directly: ISO from SMPDB (19):
Fpgt, Tpi1, Gmppb, Phpt1, Gfus, Mpi, Khk, Sord, Aldob, Aldoart2, Aldoa, Fcsk, Akr1b1, Pfkl, Fbp1, Pfkfb1, Gmds, Hk1, Pmm1
